Lentinula edodes: curated Gene Ontology annotations
Source: UniProt-GOA
Evidence codes: EXP inferred from experiment; ISS sequence or structural similarity

extracellular region (cellular component, GO:0005576)
- hyd1 (Class I hydrophobin 1): located in, ISS
- hyd2 (Class I hydrophobin 2): located in, ISS

mitochondrial matrix (cellular component, GO:0005759)
- mppB (Mitochondrial-processing peptidase subunit beta): located in, ISS

GTPase activity (molecular function, GO:0003924)
- P28775 (Ras-like protein): enables, ISS

metalloendopeptidase activity (molecular function, GO:0004222)
- mppB: enables, ISS

serine-type endopeptidase activity (molecular function, GO:0004252)
- ledP (Prolyl oligopeptidase ledP): enables, EXP PMID:33574430

signal peptidase activity (molecular function, GO:0009003)
- mppB: enables, ISS
